Organism: Homo sapiens
Source: Harmonizome dataset HPO Gene-Disease Associations
Set type: phenotype
Association: gene-phenotype associations by mapping disease genes to disease phenotypes
Measurement: association by data aggregation

Genes (8):
- RBP4 (retinol binding protein 4)
- LAMA1 (laminin subunit alpha 1)
- SLC7A14 (solute carrier family 7 member 14)
- POMT1 (protein O-mannosyltransferase 1)
- RS1 (retinoschisin 1)
- CTSD (cathepsin D)
- POMGNT1 (protein O-linked mannose N-acetylglucosaminyltransferase 1 (beta 1,2-))
- MERTK (MER proto-oncogene, tyrosine kinase)

Set: retinal atrophy
Link: http://compbio.charite.de/hpoweb/showterm?id=HP:0001105
